Mouse 333 L6b/CT ENT
Mus musculus, Enrichr library Allen Brain Atlas 10x scRNA 2021

Set type: marker genes of a cell type
Resource: https://portal.brain-map.org/

Up-regulated or higher (66):
- 2900076A07Rik (RIKEN cDNA 2900076A07 gene)
- Acvr2a (activin receptor IIA)
- Ar (androgen receptor)
- Arhgef3 (Rho guanine nucleotide exchange factor 3)
- Arpc3 (actin related protein 2/3 complex, subunit 3)
- Brpf3 (bromodomain and PHD finger containing, 3)
- Ccdc34 (coiled-coil domain containing 34)
- Cdh18 (cadherin 18)
- Cep112 (centrosomal protein 112)
- Chrna4 (cholinergic receptor, nicotinic, alpha polypeptide 4)
- Cldnd1 (claudin domain containing 1)
- Cmss1 (cms small ribosomal subunit 1)
- Cobll1 (Cobl-like 1)
- Cxxc4 (CXXC finger 4)
- Dhx30 (DExH-box helicase 30)
- Dip2a (disco interacting protein 2 homolog A)
- Eny2 (ENY2 transcription and export complex 2 subunit)
- Etv6 (ets variant 6)
- Fam110b (family with sequence similarity 110, member B)
- Fam120c (family with sequence similarity 120, member C)
- Fbxo21 (F-box protein 21)
- Fntb (farnesyltransferase, CAAX box, beta)
- Fstl1 (follistatin-like 1)
- Gin1 (gypsy retrotransposon integrase 1)
- Gm12353 (predicted gene 12353)
- Gm27241
- Gm2824 (predicted gene 2824)
- Gm48742
- Grk3 (G protein-coupled receptor kinase 3)
- Hint3 (histidine triad nucleotide binding protein 3)
- Hivep1 (human immunodeficiency virus type I enhancer binding protein 1)
- Hook1 (hook microtubule tethering protein 1)
- Kantr (Kdm5c adjacent non-coding transcript)
- Lrrtm2 (leucine rich repeat transmembrane neuronal 2)
- Mdga2 (MAM domain containing glycosylphosphatidylinositol anchor 2)
- Ndn (necdin, MAGE family member)
- Nhp2 (NHP2 ribonucleoprotein)
- Nhsl2 (NHS like 2)
- Oprm1 (opioid receptor, mu 1)
- Pakap (paralemmin A kinase anchor protein)
- Pdgfc (platelet-derived growth factor, C polypeptide)
- Prpf4b (pre-mRNA processing factor 4B)
- Prr13 (proline rich 13)
- Prrt3 (proline-rich transmembrane protein 3)
- Rab8b (RAB8B, member RAS oncogene family)
- Ranbp10 (RAN binding protein 10)
- Rmnd5a (required for meiotic nuclear division 5 homolog A)
- Rnf130 (ring finger protein 130)
- Rps6ka2 (ribosomal protein S6 kinase A2)
- Shc3 (src homology 2 domain-containing transforming protein C3)
- Silc1 (sciatic injury induced lincRNA upregulator of SOX11)
- Tet2 (tet methylcytosine dioxygenase 2)
- Tex2 (testis expressed gene 2)
- Tlcd4 (TLC domain containing 4)
- Trappc13 (trafficking protein particle complex 13)
- Trib2 (tribbles pseudokinase 2)
- Tug1 (taurine upregulated gene 1)
- Txndc16 (thioredoxin domain containing 16)
- Uri1 (URI1, prefoldin-like chaperone)
- Wdr17 (WD repeat domain 17)
- Zdhhc13 (zinc finger, DHHC domain containing 13)
- Zfp317 (zinc finger protein 317)
- Zfp617 (zinc finger protein 617)
- Zfp654 (zinc finger protein 654)
- Zfp950 (zinc finger protein 950)
- Zmiz1os1 (Zmiz1 opposite strand 1)

Down-regulated or lower (9):
Cntn3, Epha6, Mef2c, Slc2a13, Robo1, Pcdh7, Rapgef4, Cacna2d3, Tcf4
